Organism: Mus musculus
Source: miEAA, NPInter precursor

microRNAs (1):
mmu-mir-122

microRNA set: NONMMUG014891
